PCGF1
Homo sapiens, Harmonizome dataset Pathway Commons Protein-Protein Interactions

polycomb group ring finger 1. PCGF1 is a mammalian homolog of the Drosophila polycomb group genes, which act as transcriptional repressors to regulate anterior-posterior patterning in early embryonic development (Nunes et al., 2001 [PubMed 11287196]). See also PCGF2 (MIM 600346).[supplied by OMIM, Aug 2008] (NCBI Entrez Gene Database, 84759)

Link: http://www.ncbi.nlm.nih.gov/gene/84759
Set type: interacting protein
Association: protein-protein associations from low-throughput or high-throughput protein-protein interaction data
Measurement: association by data aggregation

Genes (79):
CBX6, PCGF6, OGA, BMI1, LIG3, IGF2BP3, SKP1, DIMT1, KRR1, H2BC3, HLF, ESCO2, EED, YBX1, DGKZ, PCGF5, ZNF717, KIF20B, ALYREF, HSPA8, PHC2, PCGF2, ILF3, CSNK2A1, PPAN,
NOP2, CBX8, NBN, RYBP, STAU1, NPM1, CHAMP1, USP7, GTPBP4, NUCLEOLIN, HMGN5, ZFR, YAF2, SPAG9, CSNK2B, RING1, RNF125, H4C6, UBR1, PDCD11, TRIM55, ILF2, UBC, CBX7, LTV1,
IGF2BP1, MOV10, NFIL3, YTHDC2, BCLAF1, IGF2BP2, KRI1, RNF2, TSR1, RACK1, ZCCHC3, KDM2B, FBL, YBX3, H2BC1, H2AC4, EP300, BCOR, MLLT3, BCORL1, PCGF3, NRF1, HSPA4, UBE2U, HSP90AB1,
PUM3, CALCOCO2, HSP90AA1, SETD2
